Set: TG(18:3(9Z,12Z,15Z)/15:0/20:4(8Z,11Z,14Z,17Z))
Species: Homo sapiens
Database: Harmonizome dataset HMDB Metabolites of Enzymes
Link: http://www.hmdb.ca/metabolites/HMDB55157
Set type: metabolite
Association: protein-metabolite associations by manual literature curation
Measurement: association by literature curation

Genes (34):
LIPC, MOGAT3, APOA4, APOB, LIPE, MGLL, LIPF, MOGAT2, PNLIPRP2, CES1, CPT2, APOA5, CEL, PNPLA4, CPT1A, SLC27A1, LIPG, DGAT1, APOE, APOA1, LPL, LIPA, CD36, MTTP, PNLIPRP1,
DGAT2, MOGAT1, PLB1, CETP, PNPLA3, APOC3, P4HB, PNLIP, CPT1B
